Organism: Homo sapiens
Source: Enrichr library Rare Diseases GeneRIF ARCHS4 Predictions
Set type: genes associated with a disease
Resource: https://www.ncbi.nlm.nih.gov/gene/about-generif

Genes (200):
CAND2, PTPRB, TACC2, PPP1R3A, COX6A2, TNNC2, ADPRHL1, SYNPO, NFIX, CKMT2, EHBP1L1, HSPB6, PHLDB1, FRY, FHL1, TNS2, HSPB2-C11orf52, UNC45B, HJV, PPP1R12B, MYOM2, MFN2, MAOB, MYH2, TTN,
SYNE1, TNNT3, DAAM2, EPAS1, LRRC2, TNXB, SHISA4, MYOZ2, HRC, GSN, APOBEC2, FBP2, SMTNL1, OBSCN, HHATL, SLC25A4, VWF, FYCO1, CA3, ASB10, ASB2, RBM24, HSPB7, SLC41A1, PDE4DIP,
ALPK3, PPP1R3C, RHOQ, MYL3, RP11-766F14.2, IRAG1, ADGRF5, C10orf71, NFE2L1, ADSS1, KLHL38, MYOM3, ENTREP1, OGDH, MYOT, CSRP3, MACF1, TNNT1, STYXL2, PTP4A3, TXLNB, BIN1, PLPP7, PERM1, RYR1,
TRIM54, ATP1A2, SVIL, KIF13A, MYF6, MYL1, TCAP, XIRP2, MYBPC1, CASQ1, RPL3L, KLF9, KANK2, NEB, DHRS7C, SYNM, ARHGEF17, SCN4A, SASH1, SYNPO2L, COQ8A, PROB1, SMPX, ZCCHC24, SGCA,
PGM5, LRRC39, MYPN, MYBPC2, CACNG1, CH17-472G23.4, PGM1, TMOD4, ANKRD23, TMEM38A, AKAP13, SRL, JPH2, LAMB2, H6PD, CTNNA3, LAMA2, MYH7, USP13, LMOD2, KIF1C, FBXO40, SEMA6C, NDRG2, NT5C1A,
SLN, ACTA1, FXYD1, PLN, PDLIM3, GPD1L, MYOZ1, SMTNL2, ATP2A2, DES, TNNI2, TNNC1, PGAM2, CKM, TRDN, MYLK2, RPL7P3, KLHL31, LDB3, NRAP, RAPGEF3, CMYA5, ITGA7, SORBS1, PYGM,
FITM1, SMYD1, DTNA, MYADML2, MAP4, WDTC1, PRKACA, AMPD1, SYPL2, TPM2, CACNA1S, CALCOCO1, TNS1, TSPAN9, CRYAB, ACTN2, KLHL40, SPTBN1, XIRP1, ENO3, MYO18A, ABCA8, PDLIM5, ZBTB47, OPTN,
LIMS2, LRRC14B, ATP2A1, SMCO1, MYOM1, PADI2, FBXO32, STAC3, KLHL41, MYO18B, HSPB8, CLIC5, FOXO4, VPS13D, HIPK3, CORO6, TOM1L2, SPEG, MB, PEBP4, CASQ2, ADD1, AC013461.1, AQP1, SNTA1

Gene list: Dystrophinopathy
